ceramide catabolic process
Aspergillus nidulans FGSC A4, Gene Ontology annotations

The chemical reactions and pathways resulting in the breakdown of ceramides, any N-acetylated sphingoid.

Identifier: GO:0046514
Synonyms: ceramide breakdown; ceramide catabolism; ceramide degradation
Parent terms: is a ceramide metabolic process; is a sphingolipid catabolic process
Aspect: biological process
Evidence codes: IBA biological aspect of ancestor; IEA electronic annotation

Genes annotated directly (3):
- ANIA_02333 (ceramidase): involved in, IBA
- ANIA_04245 (neutral/alkaline ceramidase): involved in, IBA; IEA
- ANIA_10452 (ceramidase): involved in, IBA
